Organism: Homo sapiens
Source: miEAA, miRWalk Pathways mature

microRNAs (12):
- hsa-miR-155-5p
- hsa-miR-32-5p
- hsa-miR-769-5p
- hsa-miR-615-3p
- hsa-miR-1-3p
- hsa-miR-21-5p
- hsa-miR-125b-5p
- hsa-miR-193b-3p
- hsa-miR-484
- hsa-miR-23b-3p
- hsa-let-7a-5p
- hsa-let-7b-5p

microRNA set: P02785 Valine biosynthesis
